Organism: Homo sapiens
Source: Human Phenotype Ontology gene annotations

Genes with this phenotype in their diseases (1):
- ZMPSTE24 (zinc metallopeptidase STE24): restrictive dermopathy 1 (OMIM:275210, 1/1)

Phenotype: Spontaneous chorioamniotic separation
Persistence separation of the chorionic and amnionic membranes after the 16th week of gestation (not as a result of a procedure such as amniocentesis).
Identifier: HP:0025712
Synonyms: Amnion-chorion separation
Parent terms: is a Abnormal placental membrane morphology
